Organism: Xenopus laevis
Source: Alliance of Genome Resources disease annotations
Evidence codes: IEA electronic annotation

Associated genes (2):
- tor1a.L (torsin family 1, member A (torsin A) L homeolog): implicated via orthology, IEA based on TOR1A (Hsa)
- tor1a.S (torsin family 1, member A (torsin A) S homeolog): implicated via orthology, IEA based on TOR1A (Hsa)

Disease: torsion dystonia 1
A generalized dystomia characterized by autosomal dominant inheritance of dystonia usually presenting initially as focal, typically in the limbs, but often generalizes with age that has material basis in heterozygous mutation in the TOR1A gene on chromosome 9q34.
Identifier: DOID:0060730
Synonyms: dystonia musculorum deformans 1; dystonia musculorum deformans type 1; DYT1; early-onset generalized torsion dystonia; Early-Onset Primary Dystonia; Early onset torsion dystonia
Parent terms: is a autosomal dominant disease; is a Dystonia Musculorum Deformans
